Organism: Homo sapiens
Source: CellMarker 2.0
Tissue: Lung
Condition: Lung Adenocarcinoma

Marker genes (13):
- ABCB1 (ATP binding cassette subfamily B member 1): experiment (PMID 28693170)
- ALDH: experiment (PMID 21118965)
- ALDH1A1 (aldehyde dehydrogenase 1 family member A1): reported as ALDH1; experiment (PMID 23252868, 23539445, 26464642, 27285762, 28476825, 28693170, 28855609)
- CD24 (CD24 molecule): experiment (PMID 34172935)
- CD44 (CD44 molecule (IN blood group)): experiment (PMID 23252868, 26464642, 26621583, 27285762, 28693170, 34172935)
- CTNNB1 (catenin beta 1): experiment (PMID 23252868)
- ITGA6 (integrin subunit alpha 6): reported as CD49f; experiment (PMID 34172935)
- NANOG (Nanog homeobox): experiment (PMID 35211356)
- Nestin: experiment (PMID 24481417, 35211356)
- POU5F1 (POU class 5 homeobox 1): reported as OCT4; experiment (PMID 27285762, 35211356)
- PROM1 (prominin 1): reported as CD133; experiment (PMID 21228926, 23252868, 23539445, 24502949, 25435932, 26621583, 27285762, 28476825, 28855609)
- SOX2 (SRY-box transcription factor 2): experiment (PMID 27285762)
- THY1 (Thy-1 cell surface antigen): reported as CD90; experiment (PMID 34172935)

Cell type: Cancer stem cell, Lung, Lung Adenocarcinoma
Papers: Aldehyde dehydrogenase activity selects for lung adenocarcinoma stem cells dependent on notch signaling. Cancer research 2010 (PMID 21118965) | Prognostic value of CD133 expression in stage I lung adenocarcinomas. International journal of clinical and experimental pathology 2011 (PMID 21228926) | Expression of the potential cancer stem cell markers, CD133, CD44, ALDH1, and beta-catenin, in primary lung adenocarcinoma--their prognostic significance. Pathology international 2012 (PMID 23252868) | beta-Catenin/POU5F1/SOX2 transcription factor complex mediates IGF-I receptor signaling and predicts poor prognosis in lung adenocarcinoma. Cancer research 2013 (PMID 23539445) | Nestin regulates proliferation, migration, invasion and stemness of lung adenocarcinoma. International journal of oncology 2014 (PMID 24481417) | Blocking the NOTCH pathway can inhibit the growth of CD133-positive A549 cells and sensitize to chemotherapy. Biochemical and biophysical research communications 2014 (PMID 24502949) | Isolation, cultivation and identification of human lung adenocarcinoma stem cells. Oncology letters 2014 (PMID 25435932) | Epithelial-mesenchymal transition in patients of pulmonary adenocarcinoma: correlation with cancer stem cell markers and prognosis. International journal of clinical and experimental pathology 2015 (PMID 26464642)
